# polycythemia

Organism: Xenopus laevis
Source: Alliance of Genome Resources disease annotations
Evidence codes: IEA electronic annotation

A bone marrow disease characterized by an increased number of red blood cells in the bloodstream resulting in thicker blood and reduced blood flow.

Associated genes (7):
- ace.L (angiotensin I converting enzyme L homeolog): implicated via orthology, IEA based on ACE (Hsa)
- egln1.S (egl-9 family hypoxia-inducible factor 1 S homeolog): implicated via orthology, IEA based on EGLN1 (Hsa)
- epas1.L (endothelial PAS domain protein 1 L homeolog): implicated via orthology, IEA based on EPAS1 (Hsa)
- epas1.S (endothelial PAS domain protein 1 S homeolog): implicated via orthology, IEA based on EPAS1 (Hsa)
- epor.L (erythropoietin receptor L homeolog): implicated via orthology, IEA based on EPOR (Hsa)
- vhl.L (von Hippel-Lindau tumor suppressor L homeolog): implicated via orthology, IEA based on VHL (Hsa)
- vhl.S (von Hippel-Lindau tumor suppressor S homeolog): implicated via orthology, IEA based on VHL (Hsa)

Further genes annotated to more specific terms (18):
cd36.L epo.L jak2.L jak2.S hba1.L gsr.L slc30a10.S sh2b3.L cd36.S bpgm.S sh2b3.S epo.S gstm1.S hba2.L bpgm.L hba2.S hba1.S slc30a10.L

Identifier: DOID:8432
Synonyms: erythrocythemia; erythrocytoses; Erythrocytosis; polycythemias
Parent terms: is a bone marrow disease; is a hematopoietic system disease
Child terms with annotated genes: hypermanganesemia with dystonia 1 (2); primary polycythemia (22)
